FOSL2 (FOS like 2, AP-1 transcription factor subunit) (part 1 of 4)
Homo sapiens, TFLink, small- and large-scale evidence

Targets (11397):
RNPS1, TASOR, TOP6BL, KRT17, ZCCHC2, RC3H1, COX5B, COX16, KDSR, ELP2, TAOK3, ATF1, SUPT4H1, NEDD8-MDP1, INHA, IL4R, MACO1, FOSL2, NHLRC1, SRRM1, BLVRB, SIRT4, GSTO1, PIEZO2, MFN2,
FKBP7, MMRN1, DDR2, ZBTB32, SCN4B, CCDC9, ID3, TTC9, PDLIM7, EVA1A, HIKESHI, IRF3, RSBN1L, GNAI2, MAP4K5, CAT, ZPR1, SUGT1, GAS6, SP140, MATN2, UCK2, CAMTA2, SDHAF3, CAP1,
PRMT1, VTI1A, RALA, TMEM33, THEM4, IGFL3, CLIP1, POLR3K, SLC27A5, SRSF3, ARFGAP2, HAT1, TRIM71, TFPI, PLPBP, MAPK8IP3, SLC47A1, ZNF628, PPWD1, CCNL2, UQCR10, CDK5RAP1, NOC4L, C8B, MOCOS,
GHDC, NFATC3, DOP1A, MYRIP, TNRC6B, MRPS21, GPR155, CD68, SEL1L, CBX1, RIBC2, DIO1, MTMR4, METTL18, SYNGR3, MPZL3, MED1, NRN1L, NOXA1, GNAT1, GMPPB, ID1, C2CD4D, NRM, ZNF443,
CARF, FBXO45, HSDL2, ARPC1A, KRT15, IGFBP4, RANBP6, MAN1B1, CMSS1, CSNK2B, CCDC63, MYO6, HOXA6, ACMSD, UIMC1, LYZ, ANK3, CTNNA1, RNF168, H2AC18, DIO2, TEF, SEC24C, SLC37A2, DTNBP1,
USP49, SLC51A, ASDURF, METTL4, SERPINB7, PLA2G4B, NELFA, SMARCAL1, SCMH1, SCRN3, SMDT1, KLHL33, TMEM245, ICA1L, SAT1, ARPC5, TIPIN, SCARA3, DDX42, SLAIN2, SMARCD2, MED14, NTAN1, B4GALT6, TMEM25,
C1orf74, PUS1, UBE2O, CRKL, CLUH, GABPB1, OSBPL9, JAGN1, TMEM169, MSMB, ZBTB26, MAP4K1, ZNG1F, UBE2V2, C1S, CDK7, EIF4EBP2, ZNF253, COX19, HBP1, GRB2, ZNF775, ZBTB7B, MTHFD2L, UGT2B4,
CTNNBL1, POFUT3, PLEKHG1, PLK1, TBC1D4, EFCAB14, SKP2, PCYT1A, NAPG, FZD6, LYNX1, GTF2A2, TTLL4, ITGB6, GCLC, CCL16, GPSM3, TMEM167B, NR1I3, PCM1, LINC03043, ARIH2, CHRNA9, DHPS, EPS8L3,
TJP2, RPAP2, NCKAP1, PSMB5, KIF5C, EP400, VIT, ARL11, ZFYVE9, ITGB5, ALG9, ACTB, SYTL3, CXCL14, ZFPM2, GTF2B, DHCR24, FAM133B, NEU1, NR2C1, ALOX5AP, GAK, CYP3A43, DEPDC1B, PRX,
PDS5A, TMEM150A, ISX, CCDC12, SCAMP1, ANKRD46, RNF216, RBBP9, GLB1L, C11orf71, WWP2, TAPT1, SPDEF, POLL, ANKS6, GCKR, CORO7-PAM16, IFTAP, ZNF565, YWHAQ, OSTF1, SMIM15, COQ4, ANAPC16, SLC49A4,
RAB37, RNF207, SNX15, RAB14, TMEM218, OXSM, DDA1, RBP5, NDUFAF1, RIN3, CLIC4, ODAM, IFITM2, GPR3, NFE2L1, SYNM, MTFR2, PKD2, CYTH1, S1PR5, SERPINA10, HYCC2, PSMD9, ANKMY2, SNPH,
RGS9BP, MICOS10-NBL1, CHRND, SEC31A, CTSV, MAFA, ASH2L, PRCD, SLC4A3, FLACC1, AP5S1, DNAJC5B, RBM42, PALM2AKAP2, KRIT1, APOOL, PYGB, CLIC1, COG2, APEX2, ZC3HAV1L, PREPL, REXO5, TMC1, TSLIG3B,
CENPI, INO80, SYCE2, LENG8, EPCAM, CISD2, DECR1, STAT4, GALR3, DDX46, DCST2, SYMPK, FEZF1, C3, MAPKAPK3, SIK3, GMFB, NOP58, DYRK3, ZBTB3, GTPBP1, JMJD7, MCPH1, SDF2L1, BCL11B,
SYNJ2, DDX28, POLR3E, CBFB, ETNK2, MND1, TRIO, DEGS2, CARM1, TEC, TCF12, SIDT2, CYP46A1, RRAD, PINK1, DLGAP5, GBE1, LACC1, UNC119, AOAH, SH2B3, TTC4, SEPTIN8, C15orf62, AIF1,
RAB40C, SSR3, EPHB2, HK1, FSAF1, RASSF7, HNRNPF, CITED2, CAMK2D, OR8D1, DCLRE1C, SIX2, ORAI1, TRAF6, MFAP3L, BEX4, RHOD, OXCT1, DNAH6, DCAF5, FECH, MARF1, PLCD3, EIF4E2, H2AZ2,
TBC1D25, FERMT2, PCNX3, HSPBAP1, RNF24, TUBG1, ELAVL1, TMEM126A, AGMAT, ZNF783, RNF113A, DYRK4, STK32B, PLS3, LDB2, DUSP11, SRP72, HYCC1, CRIP1, NUDT15, KIFAP3, ZFY, RNF103, MTM1, KIF2C,
MYBPHL, MYOM2, TAF2, KCNIP2, VNN2, POLR3D, LUC7L, CEACAM5, CAMK2G, ULBP1, ZNF451, TP53INP2, PNPLA7, SUPT6H, ESCO2, TMED7, UXS1, MRPL52, DDX55, TMX3, ACBD3, CCL15-CCL14, NTM, ABCA5, LYVE1,
LINC02693, ZDHHC5, MMUT, LIFR, HTATIP2, DNAAF3, CEP85L, EIF1AY, NT5DC3, PMAIP1, NFKBIB, RFPL2, MSH4, RAB24, PTCH2, PNPT1, CDK4, ORAI3, SCGB1D2, IL17B, GTPBP3, CD300LG, TK2, LENG1, WDR31,
ABCG1, ZNF398, ODAD1, PDAP1, FAM187A, CLDN6, COX11, FPGT, TNFAIP2, AAR2, CC2D2B, GOLGA3, DXO, NEURL1, MNT, TOLLIP, OAS2, VPS52, F2RL2, HDHD5, KIF11, MNAT1, FABP1, UBE2A, LTA4H,
POLB, GPATCH2, SLC25A14, TIFA, RFESD, BLID, CCDC198, DUS1L, PBDC1, NPAT, SS18, INCENP, GAMT, JAZF1, ASPSCR1, TSPAN19, RPL24, MRPL34, LONP1, NDUFAB1, CHD1L, PROS1, GNG4, AP4B1, NFYA,
NF2, ARSK, RPS4X, IDH3B, TAF3, CFAP74, SNX22, IZUMO4, EIF3M, LTV1, NAPB, JAML, MTARC2, LGALS8, TMEM205, CLPB, ARHGAP29, USP47, AQP11, LAMTOR4, RTF2, PEX10, EXOC1, IFIT3, MYCT1,
SLC7A11, MRPL17, CHCHD6, LIN28A, ATP6AP1L, AHCYL1, SULF2, WWTR1, PLEKHH2, EYA3, SNAPC4, DCUN1D5, TSC2, WSB1, AFP, FAM156A, PHF23, FST, DNAH7, LSM14A, TET1, SEC22A, RWDD2A, INVS, LTBR,
NAA20, AMN, APOL1, PJA2, TIGD5, TMEM239, NEMP1, SF3B2, CAB39, RPS23, POP1, TIMM13, IQSEC3, AFAP1L2, TRPM7, TRAF7, BRF2, MME, TNFRSF1A, FKSG63, PRR25, FZR1, TRPM1, DENND2B, YES1,
STAP2, FBXW7, DCAF1, HS6ST1, TSSK6, NLRP10, EIF2B1, GSTO2, APEX1, TRAJ30, HOMER1, PRR15L, PLEKHB1, C1orf141, FKBP2, FAM13A, L2HGDH, FANK1, IGSF10, AURKA, ZNF875, HGH1, MAP2K3, C2orf76, POMT2,
MYLK, EVI2B, MRPL2, SFXN5, ICE1, STK17B, MRPL11, TWSG1, ACTMAP, MBD3, KRR1, SCYL2, CNTNAP2, ATP6V0C, EPS15L1, ATP1B3, CDC42EP1, CSTF3, TRIM26, CTNS, MLH3, BOD1, ZBTB40, CTBP1, RPGR,
RB1, NDUFB2, ZNF580, RPRM, ZDHHC6, MED20, HSPH1, BCL9L, AKT1S1, GGNBP2, AQP1, MCTP1, UBE2L6, POLE4, TSC22D2, LRRC49, NPRL3, PLB1, FBLN7, NMD3, IFT172, DOK2, PPP1R12C, SLC17A5, FAM174B,
GPRASP3, CCNE1, MERTK, RPS6, ZFPL1, CATSPERE, ZNF232, CAPN10, DUSP19, ZRANB3, PLCL2, MTURN, TEDC1, RASSF4, LYPLAL1, ANKRD62, PITPNC1, KMT2C, NDUFA10, DHDH, NUDC, PRRT2, ARMCX1, CBX3, TBCEL,
IQCC, ABCF3, TDH, UGGT2, METTL25, ARHGEF1, GPR160, CLASP2, ERLIN2, KRT13, CATSPERD, DRAM2, MYH7, TRIM54, GATAD1, HIPK1, MAP2K7, SP5, SHISAL1, B3GNT2, EIF5, PPARGC1A, SARS1, TRIP6, KANSL3,
EMC3, AP2M1, UACA, EMC9, ELL, SETBP1, SLC43A3, SEPTIN9, GRIA3, RPS11, ADAMTS12, AS3MT, SH3GLB1, SF3B1, R3HCC1, UTP4, WDR55, RPA3, IKZF3, POLI, NSA2, SLMAP, FNDC4, TMEM216, SLC35A2,
POLR3B, KNSTRN, LASP1, H2AX, HADHA, BCKDHB, EXOSC3, SFMBT1, NIP7, CDKL4, TSPAN31, TXNRD2, BOP1, APCDD1L, MAPK6, RGS3, MMP24OS, YWHAG, PALMD, SERTAD3, TLL2, RASGRP2, DHCR7, NECTIN3, MICU1,
ALKBH1, SPTSSA, ZNF780A, CHD2, KDM5C, RRP8, ZNF652, CACNA1H, AMH, NUMBL, RFXANK, LDHD, NBN, ASTL, NCF4, PAQR6, KPNA7, MPG, STAT3, NFXL1, JUN, FANCA, GOLT1A, TMX4, POLR2J3,
PPP1R11, RUSF1, BRMS1, RNF139, ZC3H18, TMEM53, ZFYVE21, DNMT3A, AACS, SLC35E2A, CLK4, BCL3, SMCR8, SMIM30, HELQ, LRRK1, SOX9, PAQR4, FNBP4, ANKRD13C, PILRA, OBI1, TLCD4-RWDD3, CDC34, RIC8B,
RAB21, PRPF18, KNOP1, MUC1, RELL1, FGF9, STX12, EFHD1, MBTPS1, AFTPH, QDPR, HYI, TMEM14A, VWC2L, RPSA, TLE1, PDZK1IP1, DGKB, ECH1, CCNK, TTC5, JOSD2, UNKL, EGR3, SELENBP1,
CLDN1, EIF2A, HIBCH, RNF7, TSSC4, CGRRF1, TINAG, HMG20A, PBLD, ATP5MF-PTCD1, ROPN1L, RAB2A, CEP162, SART1, RAB23, DDX19A, ELF2, HSPB3, AHCYL2, FRAS1, FOXO1, PNKD, N4BP2L2, SRCIN1, PPP1R21,
ASF1B, SNX33, BMP2K, MBNL2, FITM1, LRRC41, TGOLN2, C8G, PRAF2, ITFG1, PBX3, GTF2H4, EPM2AIP1, PHPT1, GRK4, CHD3, NDST1, UBR5, SRI, RBM6, PODXL, LDHC, UMODL1, STAT1, ZNF764,
MIEF2, PCGF5, SELENOS, TMEM183A, XIRP2, CAAP1, RASGEF1C, BDKRB2, GPR45, DTL, SKIC2, ZNF133, HSPE1, RBM15B, LCMT2, RAF1, ZBTB12, PHB2, ANKRD42, IRF5, ISL2, SNRNP70, ZNF781, LARS2, SCNN1A,
EMID1, PNPLA1, EIF3D, C16orf46, DPM1, IL1B, CDK2AP1, KRT80, PIK3IP1, TCAIM, COQ2, SPNS1, SCO2, ADNP, NUP133, PTGER1, SETD1A, TSPYL1, NDUFA8, AK1, RGN, SRPX2, MMAB, ATP5ME, TMEM212,
CNTN1, WARS1, ADSS1, ACVR1B, TMEM65, RAB5A, ZNF367, WDR90, RING1, MAST1, QRICH2, ALDH4A1, PRMT2, SH3BP2, ACSL5, SMNDC1, PTGES2, KLF4, ZMAT4, SYT1, NECTIN4, ANXA7, TXLNA, TSACC, LLPH,
PSMD13, DHX16, EID3, F3, EMP3, TSC22D4, MED26, ZNF274, TEAD1, THBS4, RNASEK, ALKBH4, PER1, SETDB1, CPOX, PRXL2B, MRPS11, TRMO, SERPINB1, CIB1, SLC35A4, CWF19L1, HAND2, RFX7, JAM3,
PCNX4, E2F3, GZMM, WDR91, TM7SF3, BBS4, AFDN, SLC41A2, PYGO2, DNAH12, LARP1B, NDUFA3, CREB3L2, ADSL, COPS5, WNT10B, DAB1, SLC6A17, MINAR2, PRPF31, RFTN2, GDPD5, SLC49A3, FLNA, THBD,
AVIL, RPRD1A, RPL21, SMAD3, LSM10, JRK, TANGO6, OSBPL8, GBP5, ZNF268, DDX27, MAMSTR, FYN, MLLT3, ZNF740, MYSM1, THSD7A, SENP7, ITGAX, COQ10A, LAMTOR5, DPH1, FEZ1, UQCRH, C4orf36,
MRPL50, ANKRD13A, AJAP1, ANPEP, OTUB2, TINF2, TMEM94, ABHD11, DBR1, MAP3K14, ZSCAN22, ATOSB, H2AC11, CPD, LDB3, ZCWPW1, CTDSP1, ARGLU1, LBX2, MTARC1, VDAC2, LCAT, HSP90AA1, HNRNPDL, CHMP4C,
FBXO2, STXBP6, NUDT22, PGBD2, ACSL1, SEPTIN10, CCDC18, MB21D2, PON1, CUL3, FCRL1, PYM1, SMU1, MTERF2, NOC3L, OTUD7B, PON2, RPL36A-HNRNPH2, KCNK1, ZNF593, GET3, PCIF1, EPB42, DPP8, AVL9,
ZNF280D, FARSA, NR0B2, DNAL1, FBXL5, HMG20B, RECQL5, ANP32B, GLIS1, HLTF, KCNK12, RIF1, KLF9, ADAP1, CCDC102B, RAB11FIP1, PET100, INSR, ZNF420, CLK1, S100A4, YME1L1, TFE3, HOXB3, ZNF76,
CDK5, CNTD1, SOCS1, PITPNM1, HAGH, KIF3B, LRRC45, MTMR10, CDH11, AGBL3, MRPL21, ACOT1, ZNF100, ZNF572, VAV1, SHPK, MORN3, BARHL1, ZNF620, TGIF2-RAB5IF, TXNL1, COPRS, MAGIX, RNF224, FUT5,
R3HDML, TNS3, FPGS, MFSD6, ENTR1, C2orf42, HNRNPH1, FAM169A, PSMF1, TIA1, GFRA2, FGL1, KCTD15, BCLAF1, CNIH2, PPP1R8, SLC5A1, ADCY6, AZIN1, LPP, AKAP1, MDFIC, RPL13, NDST2, ZNF106,
XRRA1, HIBADH, DECR2, B4GALT7, TRBV30, PTPN23, SPIN4, ABT1, EEF1AKMT4-ECE2, SOX13, LHB, GBP3, FTL, SVEP1, CIDEC, CDK16, RNF141, RAB6A, CHCHD5, LYPLA1, FZD3, ZNF860, ELAC1, ZNF14, SLC26A4,
MASP2, DTX2, PMFBP1, SAR1B, NELFE, ADRA1D, LMO7, WBP4, EEF1B2, SEMA3B, SH3BP5L, LRRC4, LIN9, COG5, NDUFS4, C10orf90, IMMP2L, TRMT11, MAPKAP1, NCDN, NUDT4B, EEF1D, BCL2L1, FBXO21, SLC16A6,
PGP, SIL1, FNDC8, MOSPD2, TBPL1, GLYATL2, PPP4C, REEP3, ACAD9, PHF1, RPP21, GAPDH, TEX30, TP53I13, CNGB1, POLR2K, SUN1, CCS, ZNF146, NRSN2, DHRS11, MAPK3, TVP23C, NINJ1, PRR30,
TRMU, ANKRD17, FAM162A, LHX1, DNAAF19, MYO5B, EXD2, RIPK3, KIF3C, KICS2, KIF21A, SRSF1, DOP1B, POU2AF1, ENDOV, ERCC6L2, FUBP3, TP53I11, LGALS3, PGGT1B, RALBP1, MYEOV, DCLRE1A, GFPT1, TBCD,
BAIAP2, B3GNT9, ATXN7L3B, RAD17, CCNJL, SLC25A28, YPEL3, HCLS1, NR5A2, NVL, OAZ2, CYSTM1, PSMA5, C1QTNF7, TUBE1, DDIT4, GPATCH2L, RFC5, MRPL4, MAGI1, ALG2, EIF3G, JUND, TRIM4, SCRIB,
PSMG3, ATM, FBXO28, SLC71A3P, CAPN8, FDXACB1, SIRT7, CINP, LMAN2L, CCT6B, CSPP1, ZNF805, SNAPC1, PTPRH, GLIS2, ABHD18, MEF2B, PIP5KL1, NAIF1, CARD6, PLK4, INSIG1, GRINA, APOBEC3D, ANKRD40,
CNNM2, AMIGO2, GADD45A, MYL12B, RNASEH2B, ECPAS, PECAM1, SPAG9, ZNF549, MARCHF3, SMC5, RICTOR, DRD4, SLC2A8, DNM2, METTL25B, ZFR, BLOC1S6, SERPINA11, SLC35G1, MEX3B, SYNE1, NARS1, CXCL3, KIAA0513,
ANKRD39, LSG1, STX16-NPEPL1, FNBP1, KRT78, BEX3, CDC42SE1, ATG4C, SLFNL1, SOST, ATR, CCDC171, MAP7D3, COL4A6, ZNF843, CHD7, MTMR14, GNL1, IL33R, PSAT1, AZI2, TRNT1, NKAP, DLX3, CAPS2,
USP48, MASTL, GPCPD1, A3GALT2, FAM204A, MLLT6, RDH12, ZFAND2B, SMIM13, APLF, TMBIM6, GLI3, CNGA1, LSM6, RPL18A, USF1, ENC1, ZNF770, KAZALD1, VAMP4, RNF146, MLX, LRCH3, CHST11, CNOT1,
B4GALT5, KAZN, SORT1, CLCC1, GPR137B, PHF7, RABGAP1, SCAMP5, PALM, MBNL3, IFT38, TNPO3, CTDSPL, CMPK1, DIMT1, IKBKG, TREX1, RIPK1, UBB, COL4A5, SPATA17, CD276, SLCO2B1, XYLT1, JMJD8,
NPEPL1, MED17, DRC2, ZNF263, SCAND1, CLDN3, KLHDC10, CARD10, PKD1L2, NPM1, SEC14L5, HYAL3, GPD1L, HIVEP1, SPRYD7, PARK7, SIN3B, NINL, ZNF581, IL11, ANAPC11, C5, WDR73, SLC17A3, PXT1,
ASMTL, KMT2B, PDE4B, THAP5, MECR, JARID2, AXIN2, KXD1, RABGEF1, CCDC91, DNAJC14, TTI1, DEPDC4, PRKAG1, STXBP3, SYN1, YBX1, RTL3, CLIC5, GOLGA1, MIPEP, SEPTIN4, GDF5, GFM2, EID2B,
CEACAM1, PRRC2B, RAB26, TASP1, COQ9, MAFF, IQCB1, PIK3R2, BACH1, NUDT19, CTSO, CLDN7, NT5E, CNPY4, PPIL4, SDCCAG8, RUNX2, BTBD16, COX7B, ZKSCAN2, ALG10, ALG1, BCO2, DARS2, PPP2R3A,
ADCY4, SLC10A7, DMPK, P3H1, CPNE1, WRNIP1, C18orf32, TRAV13-2, OR7G3, KLHL29, SFR1, SERPINA1, KMT2E, BLTP2, TEX52, FJX1, DMAP1, HINFP, FAHD1, THOP1, DIPK2A, SLC46A3, ZNF524, KARS1, FBXO6,
HMGN2, PARS2, DCP1A, TMEM154, DAPK1, SNRNP27, CEP68, DLST, SERPINB8, BRD2, ZC2HC1C, BHLHE41, NUDCD3, NLN, GLE1, CCDC138, KIAA0825, BIRC3, TTPAL, IER3, NIN, CRIM1, CPN2, DCAF4, CASD1,
TRIM35, MRFAP1, LDLR, UROD, MCM7, SLC8B1, C5orf47, LRRC56, GJA5, FIRRM, PXN, ZCCHC9, SPIRE2, DMD, MYOZ2, FBXO42, ZC3H15, ELK1, BBS12, TBC1D15, INTS7, DHRS2, SFSWAP, GTPBP8, SFT2D3,
LMLN, PFN2, TFF1, ZNF227, TMEM271, NDUFAF8, TXNDC16, EXOSC7, ZNF589, TK1, EXOC6B, GATC, PIF1, CD55, SLC71A1, SHPRH, AFG3L2, FLNB, LIN7B, RPL8, DGCR6L, LIN37, CCDC50, CHMP1A, HTRA4,
MAP3K7, MPP3, TMEM231, KLHL9, ZNF329, PRDX5, AP3D1, LARP4, ACAP1, COXFA4, BIN1, CTSA, CHMP6, CEP250, SH3TC1, ZCWPW2, MIA2, SMARCA1, GRAMD1B, IFI30, WDR75, TIPARP, SEM1, VSIG10, ASNSD1,
CHD8, DLL1, TCAP, TFRC, ZNF219, URB2, CARHSP1, PRP4K, TUT4, MCM8, VPS25, PAFAH2, APOM, WIPF1, TOMM40L, ITGA5, AQR, ELAPOR2, TMEM161B, ZC3H12B, RPS10-NUDT3, PARP12, NET1, NANOS3, ATP9B,
FAM193A, SPRYD3, PSENEN, ABCB6, MAP4K3, MROH6, MGA, PAXX, EIF3B, NOAZFP, SNRPN, FAM9B, HAUS4, ATXN10, TMEM238, ST6GALNAC3, RAD51C, RABGAP1L, KRT16, MDM4, TPGS2, WDR37, WASF1, NREP, ZNF732,
PRELID1, ARHGDIA, UQCC4, TRAPPC2L, ACOXL, RAPGEF1, SBNO1, HASPIN, ZNF77, TRAP1, EN2, KPNA5, KCTD14, SEC61A1, GPN3, TNFSF18, H2BC11, PPIP5K2, IGF2BP2, MRPS34, MAIP1, SLC38A3, MAML3, DEF6, SECISBP2L,
UBXN2B, RALGDS, ATP10A, PHYH, UCN2, ZNF202, SAMD4A, SPA17, GJA9, MTMR9, CBX4, PLPPR3, AHSA2P, CDKN2D, AKT1, C1orf174, ELP3, PARM1, U2AF1L4, WTAP, TNNT2, KLF3, SUMO1, YY1AP1, NUBPL,
EIF5B, SMO, PCBP2, CCDC150, IL15RA, FERMT3, ATG7, LRR1, TMEM60, SDC2, MSANTD3, ACAA2, TBC1D32, ADH5, ADAMTS3, CHMP2B, DMGDH, WBP1, UBTD2, PPP1R15B, ACYP1, TBK1, TEAD4, CCNB1, PLP2,
MFAP2, PET117, NDUFB9, EPRS1, TLN1, EFTUD2, YWHAE, DLG3, MAB21L4, HNRNPC, RPL39, KCNH3, RIIAD1, SH2D4B, ALDH9A1, CBLL1, MTAP, POLR2D, ABHD8, ATP6V1G2, OAZ1, CTNNAL1, MKRN1, ZNF234, ACTN4,
SNX12, SERPINA5, SMC3, SSH2, GPX8, BBC3, TMEM201, CCDC39, SMARCB1, CARMIL2, CAVIN2, NFS1, ZFP30, OVGP1, TNFRSF10A, ZNF830, IL6ST, VPS37B, CDC20, BOLA3, PTPN21, BBS9, DAZAP1, RRP1, TBX6,
HJURP, GTF2H2C, ELP5, CCDC174, PSMC4, DENND5A, GPR137C, SYDE2, TPD52, IGSF23, RPP30, BHLHE40, STX3, GNG5, PTGES3, MYCN, DNAJC16, EPHB4, KCNH4, UFM1, GRAMD4, MEGF6, PXDNL, VCP, AKR1B1,
TAOK2, GARRE1, HMGXB4, MIMS1, TIMMDC1, DMXL1, TAF4, XYLB, METTL9, TOP1MT, AQP3, FARP2, NOSIP, SMAD5, MORC2, SCN8A, NUP58, SNRPE, SNRPG, ANXA3, ACBD4, FUZ, SLC27A4, MPP4, SPRY2,
UBA2, NPAS1, ARL3, RPGRIP1L, CLDN14, GRB7, GAR1, ZCCHC17, LDAH, RPL37A, SAMD9L, PLOD3, FAM117A, MPDZ, IRAK4, CTU1, WDHD1, FILIP1L, KIAA0753, KIF26B, SLC36A1, PCNA, PDCL3, ANGPTL8, WDR5B,
MMS19, USP36, CDC42EP4, EEPD1, ZNF304, PSPH, KLHL28, SPEM3, RALGAPA1, ZNF473, IGFBP3, SPIN3, PACC1, TMCC1, NR1H2, NSD3, CREB3L1, RHBDF1, CRIP2, APOBEC1, CREG2, TMF1, ZNF148, PEX39, ITPKC,
CDC5L, PRRT3, ATP6V1G1, TAF1B, TRMT1L, STK11IP, HS1BP3, NGDN, RBM17, ACSL4, ZSCAN2, CBX6, PTPRN, RNASE11, ACBD6, KRT38, WDR70, AKAP10, GGT7, CD2AP, SNX30, NCOR1, HOXA11, THAP1, DDO,
SDHC, VPS13D, GPX2, FMR1, PXYLP1, PTCD2, ZMYND10, CALR, HDAC7, FAM76A, ATN1, MMP25, TIGD4, SKA3, MRPS16, INPP1, RRP15, MFSD12, SMPD2, SPHK1, TTPA, LRBA, GYS1, MBD3L1, TMED3,
ERCC3, PIK3CB, TPM3, PLXNA2, DNAAF5, DTD1, SAMM50, LARP1, GABARAP, STAU2, FAM91A1, PLEKHG2, TCIM, KATNA1, BSDC1, RTEL1-TNFRSF6B, RITA1, PMM2, MAD1L1, USP9X, PRSS51, SVOP, USP54, IBTK, SEC23IP,
CALM2, DNAJC21, SGPP1, BUD31, LPAR6, LRRC43, NDUFAF5, ANAPC7, STT3A, PRUNE1, TMEM14C, DSCAML1, LCA5, MRPL45, CHDH, FKBP10, MRPL30, TMEM265, EFR3B, C1orf226, ANKRD22, KTI12, MAP7D1, MAPKAPK5, CLEC2B,
SKAP2, SAFB2, CDK13, PNISR, DGKQ, YTHDF3, GALK2, HSDL1, RAB10, GUF1, RBM27, INTS5, WBP1L, SFTPD, HNRNPL, SLC1A4, ELAVL2, OLR1, GRN, CYB5R3, EID2, IFT20, SREBF2, UBE2D1, PRR14L,
C1orf159, SEMA4C, TUBA1B, TACO1, PTPRB, PGAM2, OXLD1, CYB561D1, DTX3, CIAO3, GTF2H1, PSME1, ARHGAP26, TNNI3, RANBP3, CCDC33, BCAT2, KEL, ABTB3, DCTN5, AJM1, ATG12, CD300H, MYL5, ABCA7,
RMI1, COPS6, TSNAXIP1, HOMER2, RAB3A, TRNAU1AP, ADGRG6, PACSIN2, ELOVL1, KMO, SH3BP5, TFDP2, JPH2, HMGN4, EFCAB11, SMS, KIF20B, MAPK7, PSMC2, SCGN, KIF5B, KPNA3, ADAM11, PCNX2, UNC5CL,
SFI1, HDGF, UNC5B, IL5RA, LRP8, PTPN1, SLC25A33, CXCL1, HEBP1, IRF1, UTP3, TMEM143, MTREX, ACSL3, VOPP1, RBM26, MYDGF, AFMID, FHL3, NQO2, ARHGEF15, EPG5, TMSB10, LRRC7, ATP6V1C1,
DNAAF10, MUS81, UGP2, SENP5, AHI1, ANP32A, CNKSR3, RTTN, EHD4, CCDC88C, CDHR2, SPATS2L, ZNF3, FAM114A2, TNC, ADGRG1, GATAD2A, ACTN3, ITGB1, NIT1, ASB7, ZNF697, ZNF670-ZNF695, OTULINL, FGD2,
TH, KYAT1, CNTN4, F8, TRPC4AP, MYOM3, DSCC1, MEN1, MSC, HNRNPM, IGFBP1, MRPL49, PFKFB1, APBB3, CPVL, FASTK, TOP3A, RSRC2, ZNF585A, MAPK8, AKAP17A, TMED1, ASCC3, DDIT3, KMT5C,
SLC45A4, CCDC25, SLC20A2, TSTD2, TEX55, FDPS, UBALD1, NUP85, RDH14, PICALM, DCAKD, COA3, HJV, RHOA, STIP1, RNF40, ATP8B4, ZNF787, MFF, C16orf86, GPHRB, ZWILCH, USP24, RNF175, HEATR5A,
TRIR, RTKN, DGKD, ZBED1, RASD1, APBA1, CCDC32, BICD2, COMT, PYURF, ATP6V0D1, PRKRA, PTCD1, LIMA1, SAP130, KIF16B, SEC13, ULBP3, BORCS8, TICAM1, SQSTM1, CFAP68, C6orf15, BTF3L4, MIXL1,
COL12A1, VSTM4, SIPA1, FAP, ATPSCKMT, ENO2, GH1, PIGT, SLC30A5, DEF8, PROSER3, CEP15, HCFC2, CEP120, ZNF260, SLBP, STIM2, FGFRL1, RRAGB, GMCL1, YBX2, SNAPC2, CC2D1A, ZNF766, UBQLN2,
DNMT3B, MAPKBP1, INPP5E, LARGE1, KANK2, PTDSS1, RAD52, TEX19, TAGLN2, TTC23, SLC1A3, SBDS, UBAP2, UGGT1, TCP11, GJB3, BET1L, BAZ2A, PCBD2, MALT1, AGBL5, S100A16, ABCA10, KEAP1, AGBL2,
AEBP1, PRKACB, NDC80, CPSF1, TRAPPC3, TNFRSF18, LONRF3, PTGFR, TCTN1, ERO1A, FRMD8, IRF2BP2, PFKFB4, ERMARD, RAB8B, DCTN6, GALE, POU6F1, PPP6C, AAK1, MELK, THOC6, KRT8, RRAS2, ALPK2,
AMN1, SEC14L1, LBHD1, GRAMD2B, KIAA0232, LAD1, GGA3, CAPN12, ASH1L, MED9, TRIM8, SPDL1, B4GAT1, MPV17L, PAN3, GSK3A, PTGIR, DNAJC25, KATNB1, NDUFA12, ACAD8, DLC1, FAM222A, ATP6V0E1, DDX51,
SNX29, PPDPF, HBEGF, CIRSR, DMRT2, PI4KA, ZNF20, PRR12, PTK7, H3C1, CEBPB, TEX13D, IFT80, ADGRF4, CIC, GABBR2, RNF214, ABCF2, SLC26A11, BTBD1, SNRNP200, TRIP10, PRAP1, TMSB4X, SGSM3,
DRC9, FAM177A1, NPW, RPP40, UBE2I, CACNA2D4, ZMYND11, ATRX, DNAJB9, HIPK3, DCSTAMP, CSKMT, AARS1, POC5, GNPAT, RBMS1, NLRP3, OPA1, GAB2, IFT22, SF3A2, CBX2, FN1, XPNPEP1, HADHB,
CLEC19A, MCEE, TMC8, ZC3H6, XRN2, NDUFB7, NDUFV3, PDF, ACD, ITIH1, GIN1, CFLAR, FMN1, VPS9D1, SLC6A8, PSMG1, CPT1C, RTN2, LUC7L3, ABI3BP, HAUS7, PREB, TATDN1, SMIM7, SH2D5,
OAS1, CSNK2A1, LMAN2, MYO16, DAGLA, SLC6A13, TSLIG3A, UBE2E3, SON, SKIC3, CDK1, TIMM10B, HSF2BP, HDHD3, SNAPC3, TYMS, MAP3K8, PDE2A, MRPS24, ZNF35, CHD9, DUSP5, FTCD, VBP1, ELOVL3,
PRRT1B, CPEB3, GSDMD, GRHPR, RASSF9, DYNC2LI1, EPHX1, BTAF1, TXN2, VDAC1, CEACAM19, CCNT1, BNC1, GAPVD1, EPB41L1, MOCS3, SLC25A47, ZNF768, KIFBP, NAB1, RILPL1, TAFA2, MTX3, TMEM200B, DELEC1,
TAF5L, POLA2, BEND6, NUCKS1, ZSWIM6, MRPS12, BCL10, VPS33B, UBA6, NDRG1, NIPSNAP3A, CHURC1, CDC25B, ERCC5, PCTP, PIK3C2G, UBR1, TCOF1, RASL11A, TLE3, PPP1R16A, TACC1, ITGAL, ABLIM3, RAD18,
SLC35B2, PVR, HKDC1, VWA5B1, SDHAF1, FBXL9P, ZNF596, PANO1, DHDDS, SNRPB2, CAPN5, HS3ST3B1, ZNF320, EIF3J, FAM241B, GIPR, SLC38A12, FUT3, DALRD3, FBXL13, DKKL1, SPECC1L, APOC3, DLAT, PPP1R42,
SUV39H1, RASSF8, BCAP29, ADRA1A, B3GALT6, SAP30L, USP10, ATG14, PRIMPOL, METTL26, MIPOL1, ZNF410, EEF1AKMT3, DOT1L, APH1B, CCDC146, SYT6, DDX59, MTCH2, CYP4F12, SYBU, DAPK2, P3H4, PSMB4, ADGRB1,
DDX60L, PKD1, GLI4, RWDD2B, SFTPA2, ANXA9, ADGRF1, CXADR, SCN4A, C22orf46P, HAPSTR1, COG7, TCAF1, H2AC7, FBXO36, RBM15, ZZZ3, ITM2C, AHR, SNX8, DNASE1L1, EIF3E, SUPT7L, MKKS, PLCXD1,
FBXO24, PLA2G4A, ZNF687, CCDC30, KCTD20, UGT2B15, KRTAP3-1, MGAM, LYPLA2, B3GALT4, CADM2, UBR3, DSN1, PACSIN1, MRGPRF, FAAH2, MGAT2, C1R, JADE2, CNOT4, MICALL2, PRMT3, CHPF2, TMEM138, MBIP,
ARHGDIB, AARS2, CCL2, KLHL4, ZNF275, AMDHD2, BCL2A1, ABCC12, PPP1CA, ADD1, SDC4, TMEM130, ALDH2, VPS13C, ATP6V0A1, STK10, ADH4, CRTAP, C15orf61, RPL9, GSTK1, BICDL1, CDCA4, POPDC1, DCBLD1,
NOL10, EPB41L4B, PIGM, NOP9, ZNF862, LYRM7, SLC22A24, RPL41, POFUT4, RPL13A, UHRF2, BRD3, CREB3, TNFRSF4, SERINC3, SYT12, RPL7L1, CCDC14, ARL6IP5, SLC9B1, GFAP, SNORC, LYRM2, ANKRD63, ATPAF2,
SEPTIN12, DOCK5, RPP38, MBP, AVPI1, COPS7A, VSIG10L2, SEMA3C, SH3TC2, ANKRD23, RAI14, NUAK1, RPAP3, WNK4, TMCO5A, ALAS1, FRG1, FIS1, SCN1B, HERC3, GBA1, TRIM40, HOXD8, FZD5, ISCA2,
SLC22A23, RPL23, TNIP2, PIGG, SWAP70, RGS22, MAP3K13, ZNF182, RPIA, LHFPL5, AGO2, NOL4L, TAS2R14, C20orf203, H6PD, MZF1, QRICH1, SZRD1, LAMC1, GRM2, TUSC3, FOXN2, EIF2AK3, CCNYL1, RGL2,
ULBP2, CLCN6, FOXD1, PRMT9, MAEA, BAZ1B, SH3BP4, ADRA2B, MICOS10, ZNF407, DMTF1, INHBA, WDCP, IL24, MTMR3, POLR3A, MACROD2, AKAP13, GON7, CENPQ, ZMYM5, EXTL1, SUPT20H, SUB1, ZNF703,
TBC1D8, AGMO, SSBP2, IAH1, PCDH10, CAST, RUNDC1, LRRC61, GCA, KRT18, TTL, DNASE1L2, TAF7, DYNLT1, BORCS7-ASMT, PSMA7, ATG13, DNAH2, EMP2, TEDC2, FXN, TALDO1, ZNF500, E2F2, SEC11A,
GLT8D1, ANO2, SSB, UTP15, TPD52L1, PTPN18, MEPE, TUBB2A, RUFY4, DCAF7, MRC2, SPACA6, C6orf132, ALG12, PDIA4, PTP4A2, PCCA, YIPF1, AARSD1, ARG1, SULT2B1, MYL6B, FOXA3, NOL12, FOXRED2,
ATXN1L, SP3, LMBRD2, MRPL43, TMOD2, GJC1, COA4, DDAH1, KLC2, NDRG2, ZNF101, SCAMP2, APOC4, PTBP1, CBX5, PRC1, PPP1R18, LEO1, TMEM253, DDX17, ZNF7, LIG3, TEX53, ADAT3, PIWIL2,
SYNGR2, FDFT1, ZZEF1, SYT8, EPAS1, ACAD10, ADORA2A, CAMK1G, YBEY, PHLDA1, TEX14, VPS37D, PSMD6, TAX1BP3, MDH1, MTBP, H2BC13, EIF1, SLC10A3, NGF, NECTIN1, NOL9, CFAP70, GLMP, HAS2,
CUL5, JRKL, GGCT, TSPAN17, PRR15, MIOS, DNTTIP1, GPR20, TPRG1, DCAF13, BRD9, ARL14EPL, MMP11, DHRS3, EML1, TBC1D7, ATOX1, NTRK3, BAALC, INO80E, IFNGR2, DNAAF8, LGALS12, RGL1, DYRK1A,
EEF1G, JUNB, RESF1, LIPH, ELOB, MADD, PPRC1, MIF4GD, MAGI2, EXOC7, HGFAC, ZSWIM4, MMP19, SCFD2, SFXN2, VPS72, CEP295NL, NUDT5, HTR1D, STOML2, UBIAD1, UBE2B, FEM1C, TMOD3, FGA,
CCL20, LIMS1, PRELID2, TSR3, HMCN2, CTU2, UPF3B, AKR1B15, SYT16, TRAV36DV7, C1D, MTF1, GGACT, ENDOG, GADD45G, MACROH2A1, DHX40, TCEAL1, PIP4K2C, DNAJC1, TIGD6, MVB12B, TSPAN5, UBXN6, NPHP4,
TREM1, TOM1, CRTC3, CDC37, ATAD3B, DOCK4, BRAP, NDUFAF7, OSGEPL1, PRH1, RPL3, SNX25, RNF208, MTIF2, UBE2S, CDK11B, AAGAB, LPIN3, OMA1, FGF20, TICAM2, MACC1, POC1A, NAP1L1, PCED1A,
SLC35H1, ACY1, REEP4, NUP188, SOD1, CYP26A1, MPI, REEP6, NEDD4, GRSF1, KIRREL1, CLEC2D, IPO13, ZNF624, SBSN, TRMT10A, ISM2, RHOBTB2, BCAP31, S100A5, TRIM33, TNS1, NECAP2, TNFRSF9, DNAJC8
